Organism: Homo sapiens
Source: Enrichr library Rummagene signatures
Set type: gene sets mined from supplementary tables of open-access papers
Resource: https://rummagene.com/

Labelled up (43):
- ARRDC4 (arrestin domain containing 4)
- BLCAP (BLCAP apoptosis inducing factor)
- CCND3 (cyclin D3)
- CDC50A (cell division cycle 50 P4-ATPase accessory subunit A)
- CHPF2 (chondroitin polymerizing factor 2)
- CLDN1 (claudin 1)
- CLSTN2 (calsyntenin 2)
- DHRS7 (dehydrogenase/reductase 7)
- DIO2 (iodothyronine deiodinase 2)
- DNAI3 (dynein axonemal intermediate chain 3)
- DNAI4 (dynein axonemal intermediate chain 4)
- ELMOD1 (ELMO domain containing 1)
- FAM234B (family with sequence similarity 234 member B)
- FILIP1L (filamin A interacting protein 1 like)
- GPR155 (G protein-coupled receptor 155)
- H2AJ (H2A.J histone)
- JCAD (junctional cadherin 5 associated)
- KIAA1671 (KIAA1671)
- LDAF1 (lipid droplet assembly factor 1)
- LRP10 (LDL receptor related protein 10)
- NCSTN (nicastrin)
- PAM (peptidylglycine alpha-amidating monooxygenase)
- PDLIM1 (PDZ and LIM domain 1)
- PLOD1 (procollagen-lysine,2-oxoglutarate 5-dioxygenase 1)
- POFUT2 (protein O-fucosyltransferase 2)
- PTCHD4 (patched domain containing 4)
- RND3 (Rho family GTPase 3)
- SAMD9L (sterile alpha motif domain containing 9 like)
- SARAF (store-operated calcium entry associated regulatory factor)
- SLC16A14 (solute carrier family 16 member 14)
- SLC9A7 (solute carrier family 9 member A7)
- SLCO2B1 (solute carrier organic anion transporter family member 2B1)
- SMCO3 (single-pass membrane protein with coiled-coil domains 3)
- SRPX (sushi repeat containing protein X-linked)
- SRPX2 (sushi repeat containing protein X-linked 2)
- STAT1 (signal transducer and activator of transcription 1)
- TAP1 (transporter 1, ATP binding cassette subfamily B member)
- TMEM59 (transmembrane protein 59)
- TNFRSF10A (TNF receptor superfamily member 10a)
- TNFRSF10B (TNF receptor superfamily member 10b)
- TNFRSF10C (TNF receptor superfamily member 10c)
- TNFRSF10D (TNF receptor superfamily member 10d)
- TNFSF13B (TNF superfamily member 13b)

Set: PMC10055287-media-8.xlsx-Gene Sets-Gorospe SEN Up
Study: PMC10055287
